Organism: Arabidopsis thaliana
Source: Plant Cistrome DAP-seq (O'Malley et al. 2016) (part 2 of 2)
Assay: DAP-seq on PCR-amplified, unmethylated leaf genomic DNA
Peaks: 18853
Target rule: peak summit from 1,000 bp upstream to 200 bp downstream of the gene start

Genes with a peak near their start, continued:
AT3G51090, CYP709B1, RPN8A, MIR857, RHL2, AT2G13623, AT1G13840, OPT8, AT2G30450, AT5G51770, AT4G18080, SR1, AT2G32470, AT5G24370, AT3G28370, PFK7, VIN3, CPK30, VLN4, COR47, AT2G03565, STY2, AT2G19000, GASA6, CCB4,
AT5G12280, GSTF9, UGT71B1, AT1G11655, EXL4, AT2G22890, AT5G48595, AT4G30390, PLA2A, AT3G17250, TUB1, EDA34, AT5G45440, AT5G02530, SLP2, AT1G65295, CAN, AT4G16680, CYCB2;3, AT2G18360, NAC089, AT2G04115, BG3, HVA22G, GLTP3,
AT3G24040, AT5G62360, PP2-A12, AT3G12930, AT2G44800, AT2G21560, AT2G43320, AT2G34890, AT3G15578, mtACP2, AT5G03220, AT3G45210, SRO5, AT5G42170, AT3G16940, AT2G18940, GLK2, DD46, AT2G25450, AT1G20470, AT3G25805, HSFB3, MYB118, ML1, ROH1,
LBD16, PMR6, MIR159b, ERF38, AT2G39020, MYB111, AT5G15810, PSD3, AT4G10290, MIOX2, AT3G52700, AT1G23205, AT1G08760, CBP20, BIR1, AT4G24330, AT1G63580, AT1G71450, APK2A, AT2G33390, TUB9, ATL6, AT5G45920, ERF2, AGL83,
AT2G37840, AT3G07030, VIP5, TED6, AT5G53905, AT2G02680, KEA5, AT2G37670, AT4G12140, AT5G54700, ZIP1, TBL41, AT4G22470, AT1G47610, COL9, AT5G07490, CYP714A2, RVE2, AT3G12830, AT5G10080, AT5G12900, AT1G68700, HSFA2, AT2G16490, NF-YA5,
TPS4, PPCK1, VHA-A1, AT3G23060, AT2G43780, AT1G04330, VATG3, AT1G15590, AT2G12646, EDA40, AT5G22315, PIP1;4, AT3G56320, AT4G39780, AT3G14760, MYB105, AT2G43670, AT1G23520, AT1G27190, AT5G20120, AT3G20530, LBD10, CRF6, AT4G03600, AT3G55060,
AT2G40310, AT5G27530, AT2G24580, XTH7, AT5G08750, MNS2, AT2G42900, AT3G57500, AT3G26510, AT4G35110, AT3G27320, AT4G15690, AT5G46930, AT4G30650, AT5G24318, AT4G08990, AT2G27660, QWRF8, AT3G20362, MYB82, AT1G47810, NRPA2, AT3G58540, AT1G02320, CYP72A14,
AT3G48490, AT2G32710, AT1G48698, GPAT6, AT3G23860, AT2G06090, AT1G15330, AT1G14260, AT5G04160, AT4G19450, MIOX4, SPS2F, AT4G10695, HVA22A, SDG11, AT3G60805, AT1G47300, AT3G62060, ACD32.1, AT1G50450, SBH1, CYP79B3, FBA5, AT5G17250, SHB1,
AT3G48510, SLG1, ABIL2, AT4G16008, NF-YA10, PFK3, AT1G53542, SEC3A, ATG18B, BIP3, DIR5, AT5G42000, AT3G15251, AT5G49860, AT3G13228, KPL, PEX12, AT3G57310, AT5G23360, AT4G10820, LEJ1, RALFL2, AT2G23945, AT5G65274, AT5G03420,
SAC3B, AT1G06790, OPR3, AT1G54640, AT4G24320, AT5G14730, SCL30A, AT5G48270, MYB59, AT4G08874, WRKY59, AGO7, GRP7, ACA8, AT2G01820, AT1G59790, BUD2, PAB3, AT1G26620, AT2G27180, AT5G65687, AT4G19980, AT3G25715, AT1G65950, AT1G24420,
AT4G19580, AT4G16750, AT4G33980, AT1G53180, AT2G36950, WNK7, AT4G37175, LHCA4, AT1G52780, AT3G10035, AT4G08263, AT2G29060, AT3G20030, AT3G30390, RANBP1, AT1G48820, AT3G08840, NTT1, RD21A, AT4G25225, AT5G19720, AT4G20880, FRO8, AT4G13070, AT2G27775,
AT5G65600, AT2G15360, AT3G16180, VGDH1, AT5G45095, AT3G17152, ROC1, AT2G33850, FUS6, THM1, AT1G47280, ACHT2, AT4G19770, PDE338, LCR36, AT4G25150, LBD26, DA1, AT1G32710, PECT1, FUC95A, AT2G37530, AT1G06890, STS, AT1G21010,
AT1G69250, AT3G16510, AT2G44320, CYCD2;1, LCBK1, AT5G02210, AT5G56670, AT5G42620, AT2G46630, AT1G46840, AT1G80870, AT2G27260, AT1G19990, AT4G33930, AT2G22750, AT1G52720, AT3G14750, MEE16, AT5G27606, GMI1, AT2G22145, AT4G13490, AT5G51500, AT5G26262, AT1G29660,
AT2G01023, AT5G40000, AT1G74610, AT1G50790, BAS1, AT3G46610, AT2G02410, AT4G26225, AT1G68250, AGL82, AT1G45545, AT3G20640, MAN1, GXM3, AT2G38370, AT1G45229, AT2G22440, AT3G26511, TET14, PIA1, AT5G59950, AT3G58250, AT1G14470, AT5G08240, AT4G35785,
ELM1, AT4G39190, AT5G59700, PRA1.A3, RTFL2, AT5G20700, DAZ3, AT3G13610, AT4G27745, CYP705A27, BRG1, FUT8, AT1G48598, MAPKKK21, NPQ1, AT1G07650, HXK3, XK-1, XTH28, AT1G76480, AT3G51632, AT3G50590, MIR395a, AT1G66460, AT4G22592,
PBL1, AT3G61390, AT3G22920, AT1G68500, AT3G12915, CYN, AT3G51500, PES1, IKU1, AT1G48430, AT1G12672, AT4G11745, AT1G21475, AT1G26460, AT1G65150, AT3G20450, AT1G32860, AT3G59620, TPS8, GDU3, AT4G08555, ROPGEF3, AT5G61445, PIN6, LECRKA4.2,
AGL26, AT3G55580, AT2G24250, FZR2, LOG6, AT2G02720, AAP5, AT5G62720, JAG, CJD1, AT1G27110, PME31, RVE1, CYP76C2, AT4G30680, COPT3, SRF4, AT3G27770, AT3G08762, TET17, AT5G35480, AT3G44850, BBX8, MMZ3, ACD11,
AT5G14940, AT2G40745, AT1G27040, MPK6, AT1G28060, AT4G39360, AT5G48420, ARV2, PTR3, AT1G28190, AT3G15450, AT3G23080, AT5G46730, AT1G49180, CDKB1;2, TBL14, UGT74F1, AT1G09170, AT1G78010, PDIL5-3, AT5G03350, AT1G29640, AT1G50060, RD21B, AT1G21835,
AT5G51790, AT3G27090, AT2G36090, AT1G04420, RABG3d, AT3G26560, CUC1, ATSYTF, AT1G09935, AT2G38465, RanBPM, AT2G39980, AT1G51400, PKp3, SEX1, AT2G45730, ARA-2, AT4G39760, HDG11, AT3G10290, AT2G27500, MEE34, AT5G46970, SCRL6, AT1G47470,
AT5G23950, AT1G33880, AGL36, AT1G45165, APRL6, AT1G25240, DIC3, AT2G20350, RLP42, DPE1, LPAT4, AT1G70040, CPK22, AT5G52840, AT3G58960, AT5G07570, AT3G57320, AT4G01130, AGL54, AT5G50350, AT1G70990, AT1G44080, AT1G74840, BAM6, CIPK7,
AT3G16560, AT1G13607, AGL80, AT1G69450, AAP8, AT5G15710, AT2G43310, SRF3, BBC1, AGC2-1, AT1G30070, BET9, AT4G37950, AT4G26400, AGL102, AT1G26610, AT4G34960, AT3G25270, AT3G17140, AT3G43670, AT4G01000, AT3G16712, COR15B, FER, EGY1,
APR3, RIC7, AT4G30240, AT3G47590, AT5G09910, AT1G80510, STP2, scpl46, AT1G32700, AT5G53590, AT1G23640, AT5G12270, AT1G30830, PRMT11, AT1G24140, AT2G14045, AT1G18980, AT3G58690, PnsL1, TBL16, AT3G45050, LCR12, AT5G53940, AT2G16225, AT3G66654,
AT1G35150, AT5G10060, CYP72A10, PSBTN, AT4G10660, AT3G21170, AT1G49560, OFP7, AT2G29340, AT5G65660, GA3OX3, AT4G16695, AT1G20530, NSP2, FPF1, AT1G15125, AT2G47360, AT3G63230, SCRL16, OVA1, AT4G15630, AT5G21105, AT3G46850, AT2G46572, MIR833a,
AT1G05980, AT2G44140, AT2G03380, BZIP25, AT2G35310, AT3G60075, LECRKA4.3, AT5G10695, AT5G26617, AT3G56880, ALE1, AT2G20784, AT5G66420, AT2G30730, CYP705A22, AT5G14602, AT5G26680, AT1G65907, AT3G17261, AT5G06370, AT1G43665, AT3G12965, AT1G06925, AT5G41320, AT3G46390,
AT3G24332, ARI15, AT5G03250, AT5G45120, LBD32, AT2G28720, AT1G12170, AT2G29620, AT3G14452, TOPP4, AT3G59340, MIR397b, AT3G61290, XBAT35, OTP84, AT5G35910, MES16, AT3G58030, GSTU10, RIP5, AT2G31140, CRR7, AGL91, AT1G71810, AT5G10950,
AT5G50930, AT3G55573, AT1G48560, AT1G03687, AT2G46060, BBX28, AT5G03310, AT4G04190, AT5G11325, YUC1, AT1G55760, MYB43, AT3G22345, NF-YC7, AT5G03660, AT2G40910, BRL3, AT2G20920, CYP71B11, LHB1B1, AT3G50123, CSP41A, AT5G54585, AT1G75370, AT5G41290,
AT1G53366, AT1G74929, AT3G11800, nPAP, AMSH1, RRG, AT1G13130, AT4G24015, AT2G40360, MKK10, AT5G17090, FKF1, NAKR1, AT5G03930, ABS2, DELTA-VPE, PLS, AT2G45850, AT1G31530, AT1G57710, PPC1, AT1G33970, ZIM, AT3G10120, AT3G27290,
AT2G28510, AT4G29930, AT1G22250, MOT1, AT1G64385, AT5G50361, AT4G00700, AT4G26390, AT5G57340, AT3G47800, TOE3, AT1G09550, CBL1, AT2G22930, CYCD4;2, PUM23, EMB2786, AT2G33280, UMAMIT43-psi, PSL4, AT5G01280, AT1G75170, AT1G57700, CYP705A25, AKR2B,
HAF01, AT4G12760, SAP5, CYP81F3, AT5G57500, AT1G54920, AT3G30840, AT5G53150, AT2G02440, WRKY25, FTRA1, GUS3, AT1G52870, AT1G53265, AT4G32378, AT1G73390, PLA2-BETA, MYA2, AT4G10870, AT5G13920, AT1G13720, AT2G03390, SLD1, LYK3, AT2G18540,
CBL9, AT5G51390, AT5G49120, AT1G51210, IDH1, BIGYIN, AT4G18422, FIB4, AT3G42390, AT3G04490, AT3G05600, GLR3.5, AT2G04925, AT2G15610, WNK9, AT3G18340, MAML-4, AT3G58590, AT1G26720, AT3G21650, PLL5, AT3G47910, AT5G61605, AT2G24480, NRPD1B,
AT5G59350, AT1G48490, ACA6, AT2G34350, AT5G41450, AT1G61840, AT4G18205, AT3G52730, AT3G21338, AT5G54215, AT2G46170, BGAL11, AT5G28910, AT1G19900, AT5G37560, AT5G66180, SCRL5, RCE1, AT2G03913, AT1G72855, AT2G15770, AT5G45840, AT1G64760, AT3G45248, PIN8,
ESR1, AT4G08190, AT2G32360, AT1G10657, RCI2B, AT5G25420, AT1G75640, AT5G19810, DGK3, ATDOF4.2, JMJD5, AT3G09160, RALFL10, SS2, AT1G56610, AT5G42955, NEK1, AT5G03330, SNRK2.2, AT1G08315, AT3G20800, ASG8, AT1G17150, FLS2, AT5G07625,
AT1G09010, LHCB2.3, LCR84, MLO1, AT5G62240, LCR49, AT2G03560, AT5G09445, AT5G26622, IQD31, SGF29b, AT5G46440, AT1G63105, AT3G62336, AT1G53163, SPX4, AT3G12510, AT2G38350, TLP10, LCR51, AT5G28740, AT2G25605, AT4G30380, AT1G62310, AT3G03970,
PYRB, AT5G07030, PSD, TLP11, XYLT, AT2G37435, Prx37, AT2G46540, AT2G19240, CLT3, AT2G26800, ABCG2, AT1G32670, TGA3, WR3, AT4G29905, AT1G49570, LON3, AT2G36430, BSK2, AT3G44870, LAC6, NRPD2A, FBA6, AT2G27535,
AT4G29110, AT5G44060, AT2G42340, FRB1, PP2-B2, AT1G76190, IOS1, AT4G29735, AT1G14600, SYP31, AT5G04170, NRT2.6, WRKY14, AT5G09755, AT2G25150, CAT8, BR6OX1, AT1G47410, LAC3, MIR403, CPSF160, AT3G24830, AT1G14180, AT1G17030, AT1G70390,
CcdA, CPK21, AT2G39790, MAMI, PHT3;2, AT2G41170, LCR6, AT1G61165, RD19, AT3G63006, AT2G18630, AT3G62550, AT5G06380, DDL, AT5G61610, AT3G10770, AT1G78760, AT5G63820, AT1G10660, AT3G49520, AT5G64250, AT5G64690, AIR9, PCR1, AT1G54410,
NAC099, AT3G58060, AT4G03740, AT2G30985, AT2G44030, AT5G59110, ABO5, AT3G60750, AT2G20360, COL5, DSPTP1, OCT2, UKL3, AT1G19370, AT5G47000, ADF1, AT4G05460, AT5G26220, AT2G32280, MIR169e, AT1G77600, AT5G11610, AT4G14170, AT5G12070, AT5G55660,
SAMC1, BLH3, AT5G02460, AT5G43440, AT2G24880, AT1G26940, DD18, AGP30, AT3G27930, AT3G26880, NACA2, AT5G14550, DOG1, AT1G19650, AT5G56350, AT2G36220, ABCA3, DEAR2, LAC12, AT5G07940, INT2, AT2G36730, AT1G21810, AT4G02660, CDS5,
CYCA3;1, AT1G02550, SMO2-1, AT2G05510, BIN4, CYP82F1, AT4G39810, AT4G24050, AT4G18660, AT1G52342, AT5G51730, AT5G48140, AT4G15080, AT1G80780, AT5G06980, AT1G78500, AT4G09110, AT5G20970, AT1G31670, SHM1, AT4G37710, AT4G35430, TPS10, AT1G49580, AT4G05590,
AT1G74440, AT1G53050, HB23, AT1G11925, PUX1, AT2G04750, AT4G03150, AT5G55770, AT5G17850, MYB114, NHL25, AT1G12190, AUF2, AT5G39910, AT1G09200, UTR1, EM1, AT1G53360, AT2G46192, AT5G50340, SS4, WRKY42, AT4G31470, MIF3, ACR1,
AT1G65481, AT1G75670, DPBF2, AGAL1, AOP1, AT1G66320, AT3G17550, LOG4, AT5G17730, AT1G28630, GA2OX2, AT1G35330, AT1G06060, AT3G44280, AT5G46960, AT5G39240, AT5G59190, AT2G34200, AT1G64650, AT4G35210, UGT78D2, YAK1, AT1G21660, AT1G09176, U4.2,
SHOT1, AT4G19550, PAP7, AGL6, AT4G02715, AT2G26100, AT1G65483, HSFA3, AT3G17450, PUX2, AT5G10750, ADT4, SUMM2, AT5G25490, CYCP4;3, AT3G15590, AT5G22780, CXXS1, AT4G28550, ckl8, AT2G40113, AT5G05180, AT3G46666, AT2G21520, AT4G21250,
GRP3S, AT5G40790, AT5G45240, TOC159, GSL05, AT4G08780, AT3G09540, BGLU10, AGP7, AT3G15630, AT4G28240, PDK, AT4G30800, AT3G51620, AT3G45525, PLC1, CAT6, ATX1, SLK1, AT3G28260, AT1G29010, MYB84, CF9, AT1G16840, AT2G27240,
AT1G63480, AT5G40155, HDA15, AT5G51570, AT5G44410, AT5G49610, MYB73, CYCJ18, AT1G66855, AT5G48710, AT4G11300, AT1G65200, AT5G62576, AT2G43535, AT3G07840, AT3G04550, AT2G33620, AT1G11210, AT1G56385, RALFL25, AT5G57790, AT2G28120, AT4G04601, AT3G56810, AT2G28870,
AT2G46560, AT1G78730, AT5G57720, IMPL2, AT1G78070, AT1G49490, AT2G21195, LFY, AT3G27180, RALFL12, AT5G65910, PLA2-DELTA, SEC6, PBS3, AT1G02030, NAC071, AT1G51900, AT4G17860, ECT4, AT5G61290, MMH-1, FTRA2, AT4G18850, AT2G43660, HEME1,
AT1G30920, HB18, UBC37, AT3G60180, LHCB4.3, AT1G80620, AT2G28220, SPS1F, AT4G18450, AT5G63230, AT1G49210, HO3, AT3G25400, DHS, QUA3, AT3G09550, AT4G00170, AT4G15061, AT1G24300, GPAT2, AT5G42660, AT1G43667, YUC6, BGL2, AT4G31895,
AT3G10030, KCS17, AT3G42150, ATCRT1, AT3G15260, OPT3, AT3G51720, ADS2, AT5G55856, AT5G16453, GATL3, EMB3006, AT1G49220, AT5G11000, GID1C, AT1G32760, AT1G17410, AT4G29680, AT4G34950, MSBP1, AT1G54740, VTE5, BHLH100, TPR16, AT5G42420,
AT4G10810, AT5G13230, CPSRP54, KCS12, IDL4, MIR858a, DOF4.3, AT4G29950, AT5G25320, BPS1, AT4G10200, EBF2, AT2G33780, CPA, ENODL18, AT3G01860, CDS1, LUL1, MYB51, AT3G23570, AT3G61118, AT2G23790, HA2, AT4G12825, AT3G12640,
PUP18, AT4G16880, AT5G43260, AT2G34910, AT5G03837, CYP709B3, AT5G41110, AT3G10020, AT1G34360, AT2G23672, RABG3A, AT4G33666, AT3G57958, NAC010, VLN2, TPR8, AT5G52020, AT5G44900, AT5G58420, AT1G70150, PUB15, LHCB2.1, AT3G28120, GAD5, SCL1,
AT5G06740, AT2G19980, SHI, AT5G08500, MAP18, RMA3, APRL4, GC1, AGP22, AT3G32905, SHM7, FWA, AT2G24550, AT3G10530, HTA10, AT1G73325, BGLU9, AT5G16730, VDAC1, UBC1, AT1G47830, AT4G29120, AT2G16620, AT2G10930, AT3G58330,
AT5G08460, AT5G62330, DCL4, AT1G69710, AT2G15325, HSD5, GLP4, AT4G00890, AT1G74490, AT5G40382, AT1G29730, AT1G15757, AGT3, AT1G17665, AT5G45850, AT5G10690, AT3G21351, AT5G39000, AT3G25280, AT5G04550, AT2G38150, CYP718, CLE16, AT3G04860, AT2G28330,
AT1G54420, AT5G49430, AT5G62730, AT2G42760, AT5G50450, AT3G55252, AT2G37420, AT1G19115, AT1G15060, AT3G49980, AT5G66558, ABCB28, AT4G15940, CRU2, AT3G27910, bZIP1, RGP1, AT5G08770, YAB3, UPL7, AT1G57770, AT4G05230, AT1G52860, UBC2, SPL4,
HHP3, AT5G49900, MYB15, AT5G66562, AT1G76954, PERK8, AT1G77530, RTFL21, AT3G23260, AT5G44840, LBD7, AT2G27780, EDA30, PP2-B1, AT5G53045, AT3G51230, LOX2, AT3G50764, AT4G17810, RIN3, AT4G04775, AT3G10970, AT1G05990, AT4G27610, AT4G36580,
AT5G44150, LETM1, ARI9, PHL1, AGL61, ER, AT1G61060, TTN7, AT1G30710, AGL92, AT5G42530, AT3G60961, AT2G05632, AT1G30760, AT3G49560, AT2G34840, SGT1B, AT5G48590, ATGA2OX3, UBQ10, AT1G61097, AT5G06730, AT1G75530, AGL33, AT5G05120,
AT3G57490, PP2-B15, TBL32, AZG2, NHX2, AT1G43610, MT1C, AT1G78720, AT1G15480, AT5G25000, AT2G40081, AT4G09810, AT2G19440, CFIM-25, SnRK1.3, AGP31, AT1G33710, ECT9, HA1, BLH6, AT5G16486, WRKY3, TRANS11, AT1G11950, SUVH1,
PERK12, AT1G52370, AT3G12040, AT2G29790, AT1G12960, AT1G15620, AT3G43710, KT2, BETA-OHASE 1, AT4G30690, UBQ3, AT5G54930, AT4G27875, PNT1, AT1G33770, PAP3, NSL1, AT3G45500, AT2G16365, PPCK2, AT1G72180, ERF5, AT3G50120, ABCG11, THO1,
AT4G32190, BLH7, WRKY56, RNR1, AT1G68980, PEX11A, AT5G59410, AT5G01290, CYP96A10, AT1G24210, TGA10, AT1G02300, PAC1, AT1G55690, SQE2, AT5G51090, LYM2, AT3G02250, sks7, bZIP7, MUS81, TCP5, AT4G18690, AT2G02700, HB5,
WRKY18, ALD1, AtATG18a, PUM12, SGS3, AT5G62030, AT3G49550, AT3G57400, LSP1, AT5G23240, PEX11D, MYB96, AT3G14960, AT5G48320, AT5G39580, FUT3, AT2G28725, AT1G68568, AT5G24205, AT4G09070, ERS2, AT1G31835, ENGase85B, AT4G27720, UGT85A5,
IGMT2, XTH4, AT5G66568, AT4G00390, AT4G16630, AT-HSFB2B, CB5-E, AT1G04000, SLT1, BIP1, AT5G24316, AT3G57470, SOG1, AT5G24610, AT5G10410, WUS, AT1G72820, ATK1, AT5G39220, PCS1, AT1G58390, CID13, AT4G36590, DFL2, AT2G40240,
CRF12, CYP89A3, CYP94D2, FNR2, RING1A, AT1G57790, SCRL20, AGL66, AT4G23500, RAV2, AT5G63070, AT5G58784, AT5G50000, AT3G21950, MAP65-9, A/N-InvC, AT2G18670, AT2G26360, SYNC1, MT2B, AT4G22820, AT4G33180, VGD1, AT3G11130, AT5G66580,
GLR1.1, AT1G48190, AT4G31240, AT1G42980, MC6, AT3G58360, AT3G30345, MAP70-1, AT3G20365, AT2G21340, FER4, AT5G20180, AT5G62865, MEE51, AT3G26742, AT5G67000, MUB4, AT2G40570, AT1G24220, PUM14, AT5G26630, ADL6, AT3G59500, AT1G05550, AT5G17470,
AT1G48080, LINC2, AT4G03230, AT3G21380, AT3G51650, BOP2, MSRB5, AGL42, AT5G15120, AT3G30778, AT4G31070, AT5G41060, AT5G62210, AT4G34170, NHL8, MNP, AT3G05990, AT3G21805, AT3G42155, CORI3, AT2G03230, AT3G24615, PCN, AT1G08592, WRKY12,
AT3G05050, AGP20, AT4G30670, AT1G66310, CSLC12, AT1G72110, AT1G70782, AT3G56260, AT1G57777, AT4G22230, AT5G05820, AT4G12070, AT2G21010, IPT4, AT1G71000, RPB5C, IRE, AT1G34770, AT2G20060, NAC077, DiT2.2, IDL1, PIRL3, AT1G20030, AT1G16850,
AMY3, AT2G37580, AT1G60900, AT3G05470, PHT1;8, AT2G41780, AT1G06050, AT3G52941, AT3G09670, SRS5, AT4G29103, MYB21, LSU1, SAE2, GBF4, AT5G55560, SYD, AT1G62880, ACX1, AT3G60440, CPK13, AO4, AT4G31760, AT1G35550, AT3G62870,
AT5G46060, AT3G11630, AT2G20400, AT1G75960, AT2G39950, AT1G23750, AT3G21450, AT5G47300, NET4A, OFP5, AT1G66530, AT1G36510, OFP17, AT3G11830, AT1G72080, AT4G28920, AT5G52880, AT5G63240, AT4G38520, AT5G16110, AT3G18950, AT1G74470, AT2G29180, PDLP3, BR6OX2,
AT4G13040, iqd2, SYP21, GEX2, RAB7A, EXL2, AT3G13000, PDE135, ATG12A, AT3G02400, GSTU4, PAP12, AT2G03490, DEG4, AT3G46470, ABCG20, AT5G35200, AT3G26130, AT1G47578, AT4G16045, CAM4, AT5G41100, AT3G49340, MIR865, AT5G66710,
AT1G29110, AT3G53990, AT4G22190, AT1G27240, AT4G00238, FTSH1, AT1G80440, AGO10, AT2G19260, AT1G56620, AT2G14692, PAP11, AT4G14820, AT5G25360, SCRL25, AT5G27330, AT3G15250, IRE1-1, AT5G04780, ATL15, AT4G38700, AT1G29580, AT3G26855, AT3G01310, AT3G60700,
HMGB3, AT4G19740, AT3G46930, AT2G47350, ZIP10, HVA22F, AT3G26782, AtHB23, AT5G46260, AAC1, ABCB19, TDR1, ICME-LIKE2, HCF106, AT1G67330, AT4G03620, SRO2, SNRK2.3, TET3, AT4G10220, AT3G01300, AT5G27340, ZW9, AT3G06145, AT4G16920,
AT2G36630, AT3G46400, SDP1, CDC20.3, AT1G14460, OTP51, HEMG2, PLT1, AT4G10112, CYCT1;3, AT3G20557, FRK1, AT3G45275, AT3G25240, PSAD-1, AT4G11355, AAO3, AT5G35695, LUG, AT3G18060, NAC095, CP5, AT4G10507, AT2G20330, AT3G62840,
MYB115, AT1G22570, AT1G47730, AT3G57160, GGP1, AT1G14250, AFP2, AT2G38510, SCPL11, GSR 1, AT2G29628, AT3G55410, IMS2, CRK37, AT3G45710, MEE31, AT5G38510, AT1G42960, PTB2, TPR13, CRCK2, SDH2-3, AT1G33260, AT1G61080, ALY1,
RGP4, ILL6, AT5G49152, AT1G72070, AT5G02610, ACD5, NPGR2, AT1G54700, AT4G02750, AT1G55207, AT5G08510, AT5G61950, AT5G43403, AT1G16860, SEH1H, AT5G59360, AT3G21410, AT1G45403, AT1G52347, AT2G12900, AT1G52615, CBF1, AT4G09120, MIOX1, AT4G10680,
mMDH1, SBE2.1, AT2G34300, PBE1, TUB2, AT4G31130, AT3G19330, ANNAT4, AT5G49760, CRK12, AT1G63880, AT3G54210, AT1G63850, AT5G09270, AT1G16858, AT1G75190, AT4G35295, AT4G28930, AT5G10370, AT3G06240, AT1G15890, HTA7, CYP706A3, AT4G09760, ACBP5,
ZPR4, CHX17, AT4G29520, AT4G37170, PARP2, RPN5B, RABA5a, UMAMIT2, AT3G01950, AT3G20610, AT2G20597, AT3G50900, UPS2, PIN3, MIR169i, c-NAD-MDH1, AT1G66290, AT3G21910, SCO1, AT5G08630, HA8, CYP722A1, AT2G36325, AT2G33410, AT1G31690,
AT3G05440, C4H, P4H2, ICS2, AT3G45760, AT1G62970, AT1G19410, NST1, AT1G31500, AT5G10020, AT4G33540, AST56, AT3G62950, AT2G23230, emb1345, AT2G48075, PUP3, VPS2.1, AT3G22230, AT1G47940, UGT71C5, RAP2.2, AT5G10990, PHYC, UNE4,
AT5G22270, KASI, NF-YB4, NAC049, MIR169k, SCRL18, AT3G19560, AT5G20190, CAT1, AT4G29630, VIP2, AT3G50940, AT1G30740, rps15ab, AT3G05193, CIPK17, AT5G26670, RRP41, CYP98A3, AT3G11150, AT5G15750, AT5G22990, AT1G44094, AT1G65690, ERD3,
AT1G67190, SC3, VGT1, NPC1, AT3G55640, TAF11, PROT2, AT1G67450, AT1G55950, SUV2, AT3G51700, AT4G19160, EMB3111, CAF2, MYB64, HSP18.2, EBF1, PP2-A4, AT4G15650, WRKY43, AT5G49334, emb1644, AT2G33960, AT5G27970, AT3G01260,
AT1G36350, AT2G03930, FAR5, RGXT3, AT5G58530, AT3G24490, CLH2, AT5G41590, AT2G30530, AT3G05830, AT3G62350, WOX7, AT1G06170, AT5G61910, AT1G70110, AT2G25185, MIR319c, TSD2, AT1G12760, AT1G12080, AT3G09490, BGLU19, AT2G24800, AT1G70120, IAA32,
AT5G09850, CLE12, AT1G52470, PTM, CPK4, BBX15, AT5G04045, SK 11, AT4G02200, AT1G44130, AT4G33820, AT2G13510, AT4G36840, RTFL8, NADK1, GL3, EXPA25, AT1G53625, AGL93, AT4G37860, PIT1, AT3G21140, AT3G18500, AT2G17305, RHA1B,
AT2G19150, SLO1, LCR75, AFO, AT4G24973, AT3G11395, AILP1, CYP79C1, AT1G68920, ICR1, AT1G48070, AT2G16385, AT5G54990, AT3G58610, AT2G11773, AT1G21830, AT5G63905, AGP24, AT3G23955, AT1G29100, AT5G58830, CAO, AT5G28550, AT2G03420, PANK2,
AT4G15610, SWEET9, AT4G14815, AT2G32030, AT2G31902, FDH, AT5G42310, AT2G15560, EDA6, AT4G19970, AT3G23605, AT5G49690, AT3G56330, AT5G10630, AT1G28140, TBL22, ST4A, PEL1, AT1G58110, GYRB3, AT3G61840, AT1G72410, ATI2, HIPP21, MIR395c,
PDAT, AT4G30760, AT4G10160, HSL1, AT5G61890, TPS11, SUC2, UBC17, AT2G19050, AT3G46920, CYP724A1, AT1G58060, OZS1, AT2G38905, MPL1, AT2G28540, AT4G02733, AT4G25610, NIMIN1, AT2G18560, RR13, AT5G25790, CYSB, AT1G75510, MIR167d,
AT3G08870, SSL2, AT1G70944, AT5G18540, HOS3-1, AT3G16432, AT3G19320, AT4G00895, NIT4, AT5G38100, AT1G31319, AT4G13968, PGL2, AT3G13410, IAMT1, AT2G21420, AT3G51450, LCR21, AT1G77520, AT4G13505, AT4G11590, HMGS, AT1G63950, AT5G17500, AT4G00070,
UBC27, AT5G24355, LRS1, MIRO2, DFC, AT4G03610, AT3G45770, CYCB1;5, AT5G15190, AT5G54830, AT1G01400, AT3G20220, AT3G56891, CYP705A12, AT1G03920, AT4G05060, RLK, AT5G03360, ATB' ALPHA, AT1G55260, AT4G26030, NAC025, CIPK1, AT4G33840, AT4G36430,
AT1G68430, CRF10, AT2G39860, AT2G24230, AT4G18680, AT5G66564, ECA4, PKP-BETA1, AT2G46140, CID6, ABCG39, AT3G17150, AT3G47510, PIF7, sks18, AT1G50920, CAX5, AT1G67325, AT5G45450, AT5G16920, AT1G31510, AT1G21395, TRX3, AT4G12940, RABC2b,
WRKY7, AT1G72852, AT2G05350, AT1G50340, GLIP1, DAG2, AT2G41770, BSK10, ML4, TS1, AT5G56530, CSLG3, AT5G53140, AT3G22150, AT2G45180, AT2G40110, AT2G24410, PRR1, AT5G46710, AT1G69587, AT1G57980, AT3G60910, AT2G37220, AT5G12010, AT5G67390,
XRCC4, AT3G06480, AT2G30615, AT1G59885, AT3G15740, AT1G70020, GATA29, FRO2, AT5G62510, AT2G11522, CKS, AT5G12960, AT3G10116, AT2G37990, UPP, CYCA1;2, AT1G53010, MIR850, AT3G27120, TTN8, AT3G12290, GFAT, LCR24, VAMP713, AT1G23450,
PATL2, CHR34, AT1G67470, AT1G21550, TLP3, ELP1, AT2G15260, AT2G24810, AT5G37150, GLTP2, AT4G03292, AT3G02290, PDLP2, APRR4, AT1G31310, MET1, GAD2, AT3G01960, MYB54, MLP329, CYP702A1, AT3G54550, ASG1, AT5G25440, SAC8,
WRKY31, AT3G48640, AT3G20340, AT5G59500, AT1G76360, AT2G38544, AT3G27425, PMT5, NF-YC3, RLP9, CCL, NADP-ME3, AT5G17000, AT5G56368, AT2G35736, AT5G41614, EB1a, AT4G25660, AT4G29700, AT4G13060, AT1G26797, AT4G15990, PUM13, AT4G03250, SULTR3;1,
YUC2, AT1G75140, RD22, AT5G11225, AT1G66910, AT5G12323, CYP71B38, ABCB7, AT5G57060, scpl18, AT1G51910, AT5G38810, AT4G27657, AT1G55200, AT4G05150, UGT75B2, REF6, AT4G31248, GH9B12, SUP, AT2G21530, TCP-1, AT4G30020, AT1G09730, AT4G29610,
LCR76, SUVH4, AT1G45332, AT4G21640, RAS1, AT1G71370, ABCC1, AT5G28400, AT2G15340, AT5G39980, RAC10, AT2G21210, AT2G28770, MSL4, AT5G52975, AT1G62863, AT4G33810, ACD1-LIKE, AT1G74150, AT4G01170, MEE11, AT5G18420, CRN, MAM1, AT3G58300,
ATPI4K ALPHA, AT5G54460, AT1G07680, IMB1, AT4G30040, WRKY68, AT2G28240, NIA2, ATS1, AT3G13120, AT4G22235, GRP16, BNQ2, TPS1, AT3G10040, BZIP49, SNZ, AT4G01240, WRKY39, AT5G52330, AT3G11780, AT5G48240, RPS5A, AT2G30020, AT3G44330,
AT3G62070, AT4G17215, AT5G02670, AT3G23270, PNC2, ALDH3H1, GAE4, AT4G10190, AT5G35690, AT5G59770, ZF2, AT5G44582, AT1G11170, AT2G47440, AT2G17442, AT3G15115, AT2G43420, AT5G22355, LCR52, AT5G48680, SUFE2, scpl29, AT5G05090, AT5G22390, AT3G55790,
GrxC5, ABI4, AT5G39010, AT5G43390, TFIIB, AT5G10070, AT2G44430, AT1G67390, AT3G53065, AT4G32080, BLH4, MAF4, AT2G36792, AT4G20200, AT5G52610, OXS3, AT5G16430, SULTR2;1, AT5G46040, AT5G35995, AT1G52050, AT1G02770, AT4G23340, AT5G40140, UNE11,
ERD15, APT2, AT1G52170, AT3G04540, AT1G65160, EMB2773, HSP1, ATSAC1, CYP76C6, AT3G22210, C/VIF2, AT5G65445, KOR2, TLP4, GAMMA-TIP, KNAT6, LCR81, BG5, AT3G46080, AT3G52790, AT2G42040, UGT84A2, AT5G49525, POLD4, AT1G45207,
FEI2, AT5G42232, AT1G14170, GLR3.4, AGD9, AT5G15980, ATL2, ZCF125, AT4G19630, MES10, AT3G17580, AT3G42770, AT3G48860, AT4G37480, GLN1.3, IGMT5, AT1G04480, AT1G27540, AT3G60070, DWF1, AT5G65480, AT2G21920, AT5G55410, UBC20, AT2G13840,
TBL20, AT3G50580, AT3G55795, AT1G35510, AT2G33160, AT4G33920, AT4G31450, AT4G00920, AT2G09970, AT1G26370, CYCD6;1, AT5G56190, AT1G28100, AT1G01471, AT3G03240, AT1G19400, ATOZI1, AT2G20616, AT5G60800, AT1G68730, THI1, CPL1, AT1G48745, AT4G14020, AT1G33320,
SNC1, AT1G53370, AT2G41705, AGL21, AT2G11891, AT4G11900, TNO1, AT3G13670, AT5G43490, AT3G01015, AT3G51642, P5CS1, MIR863, UGT71B8, AT5MAT, AT3G44710, AT4G11270, SULTR3;4, AT1G17147, CYCD4;1, AT1G12030, AT3G29152, AT1G61930, AT2G41730, PKR2,
AT4G22520, AT3G59750, AT1G52191, AT3G04480, AT2G42660, AT3G47020, PORA, AT1G53039, AT2G29995, SBT1.3, ECT5, AT1G54217, AT5G44565, AT2G12935, GATA11, AT3G54570, AT3G17710, AT2G05530, AT1G10650, RIC4, AT3G59570, CID8, AT2G22400, AT1G61350, ALPHA DOX2,
AT2G43600, AT1G62480, AT3G21690, AT4G15050, AT3G58390, RKF1, GDH2, AT5G07040, AT1G52857, TCP12, AT3G27390, AT4G13180, APC1, AT3G43240, SP1L1, HTA6, NDC1, AT1G31990, AT2G22370, EMB2777, AT2G40130, AT4G30750, BGAL15, MIR414, OST1,
PSK4, AT2G22420, AT3G11680, AT2G32130, AT1G62270, AT1G76728, EPF2, AT1G62770, iPGAM1, AT2G18220, AT3G19030, CIPK23, AT3G29075, AT1G63720, CYP702A2, AT3G55665, GATL7, AT1G11620, AT5G14970, scpl31, AT1G18810, AT4G12290, AT1G48540, CMPG2, AT4G38930,
AT5G40750, AT4G15545, OXP1, AT4G28140, TRB1, AT5G18250, AT2G23910, AT1G50970, AT3G03030, DECOY, AT3G28550, ROC5, AT3G47890, AT3G58370, AT4G10140, GulLO4, AT5G51410, SPO11-2, PAB2, AT5G55060, AT1G75880, PDF2, CLS, AT4G00420, AT1G12500,
AT2G17590, AT5G49665, AT3G47543, CPN60B, AT2G07760, BLH5, EXPB1, AT5G01570, AT4G17998, BPM6, AT5G62560, AT3G47680, SDH4, AT4G13010, ABCG10, AT1G05330, CAK4, AT4G01880, AT1G68940, AT2G33400, UBC14, LCR3, MLP168, MPPBETA, OFP9,
AT5G41490, AT2G04900, NAC046, AT4G21910, GRF5, AT4G02220, AT2G40008, NIK3, AT3G52230, AT5G54320, MBD12, AT2G41415, AT5G02811, AT3G06660, MGP2, AATP1, SCL30, AT5G22920, AT2G43445, AT5G14700, ARABIDILLO-1, AtPOT1b, VEL2, AT5G18450, APP1,
LCR27, AT4G22217, LKP2, AT5G35698, AT1G18735, AT4G17140, AT5G07670, AT3G11591, QRT1, MSS1, AT1G68905, AT1G23140, AT2G36410, LDL2, AT5G59000, NHL3, 4CL8, LRP1, AT4G38380, RPA1A, AT1G45688, AT1G51240, AT5G22050, AT1G12938, MIR158a,
PGRL1B, AT3G61170, AT4G32800, AT5G61280, RWP1, AT3G44171, AT5G44450, AT4G37608, LecRK-I.9, AT2G16890, AT5G40348, AT1G79010, AT4G27130, AT1G44920, AT2G28040, XTH30, AK-HSDH II, AT1G55525, AT1G02330, DREB2C, LACS2, AT1G70985, AT5G22860, AT3G49890, AT4G33660,
AT4G34920, AT4G27652, GH9B9, HB2, PROPEP4, AT2G46120, PDCB3, PFK6, PUM25, AT3G18580, AT4G17900, AT1G42525, AT5G19172, AT3G26561, AT1G25500, AT1G71480, LARP1c, PUM18, PDC2, GASA5, AT1G23160, MSL3, AT4G16195, AT2G26050, AT5G37360,
AT4G35840, UBP15, AT5G63340, AT3G19010, SFP1, VPS20.1, AT5G28052, AT3G54250, HAT14, AT1G26450, AT1G05250, AT4G36500, AT3G29034, AT4G16141, SHR, PRXCB, PTF1, MIR780, AT5G60390, FCA, AT2G04520, AT4G31480, AT4G31270, IRX15, Tudor1,
AT2G04440, BZIP28, AT1G74830, AT1G63830, AT1G11660, BGAL2, AT4G18000, AT4G22390, AT5G25950, AT1G20910, AT2G29310, RALFL32, LDA, LRX3, MIS12, ELP6, AT2G22790, PUB4, AT5G35160, AT3G01870, DOF4.5, AT3G24460, TMN6, AT1G22670, AT4G35510,
AIB, AT1G69100, GAUT4, AT3G62560, NTF2B, UGT78D3, BGLU27, EIR1, AT4G14270, AT5G26260, AT2G22030, AT1G11160, IDD2, RAN1, AT1G68490, AT2G44330, AT2G47090, SNOR105, AGL18, AT1G60830, AT4G01090, AT4G36470, SMZ, AT2G30460, AT5G25310,
SMO1-1, DREB26, AT4G24780, AT1G26920, AT4G00590, AT1G28306, RBL, GUS1, AT2G34270, MYB66, LCR47, AT1G72570, AT1G22767, LCR44, AT4G11190, LCR19, AT4G02840, AT1G03640, PIRL9, AT4G28815, AT2G20030, AT1G14910, AT4G27740, AT2G18370, HSC70-1,
AT1G52750, AT1G53450, AT1G27090, PI-4KBETA2, EXO70H3, PSRP5, AT3G54580, RLP28, GSA2, AT5G27930, AT5G58800, AT1G77650, AT5G22960, AT4G24340, AT5G61830, AT5G03204, AT1G66930, AT1G47540, AT3G22160, AT5G15700, WNK5, AT5G35540, AT2G29800, DIP2, FSD1,
AT5G51780, AFP3, TOR, IAA6, LAC14, AT3G09405, VEP1, GI, AT5G02980, AT2G29970, AT4G18810, PTR5, AT1G24250, AT3G42950, ARD1, AT3G25640, RR19, HVA22E, AT1G03390, AT1G11630, AT5G38350, HIR1, AT3G30845, AT1G26916, AT5G11310,
LCR42, AT4G17150, AT1G58120, PSBQA, AT1G10747, AT1G31090, AT4G26810, AT5G02950, AT5G60548, AT4G27050, AT1G20240, TLP-3, AT4G31875, KRP2, LCR7, AT5G61820, RRC1, VTC2, AT5G57150, AT2G40560, STP4, AT5G60250, AT1G13680, DIS2, CEL3,
SFR2, RR12, BGAL10, ALC, AT5G42146, CDC48C, AT1G17200, AT1G27530, AT1G60000, AT3G47080, LOS2, AT3G08570, PUM24, TPST, PDF2.1, AT1G16020, AT2G22942, AT5G46840, AT1G48950, AT4G19760, NTMC2T6.2, AT1G10652, AT3G53960, RS31a, ABCB29,
AT2G38250, AT1G34041, AT5G28300, CLE2, AT2G37140, AT1G26320, EIF4B2, ORP1C, AT1G17830, PGGT-I, CHX15, AT5G53588, AT5G41830, AT5G48750, AT5G66070, AT5G57200, EXO70E1, AT3G02630, AT1G17545, OMT1, AT1G28590, AT1G67025, DREB2B, AT5G02580, AT5G05450,
AT2G33950, AT1G76270, AT5G06660, AT5G52140, AT3G61080, PUB49, AT3G14920, MYB12, LCR73, AT5G38386, ALDH6B2, AT1G65550, AT1G68260, RNEE/G, TCL2, AT1G12180, SAG20, AT5G49140, AT1G24267, PYL7, HB53, AT4G26650, SCRL10, AT5G48655, AT3G62320,
CIA2, AT4G03410, RAP2.9, AT1G25300, BETA-TIP, AT3G46170, RecQl3, WDR55, MES7, CCR2, CNGC18, LDL1, NRPE7, TMK1, AT2G05310, AT5G49420, AGP9, AT2G20142, AT1G17744, AT5G02990, AT1G75650, AT3G56720, AT4G22770, UBQ14, LHCA2,
ACHT5, AT4G40065, AT1G14390, RBP1, AT4G05170, CIPK21, AT1G52200, CYCD3;2, AT3G61180, AT5G55893, scpl14, GSTU25, FLA10, AT5G13950, PYL10, ATHB13, AT3G55020, SPA1, FVE, AT1G01390, AT1G51320, CYP71B14, AT4G24130, AT1G35183, GH3.4,
AT1G14686, BRH1, CIPK16, AVA-P4, AT5G40720, HMT-1, BBX27, AT3G28940, ABCG25, HB32, AT1G28310, AT1G34220, SK18, ATG13, AT3G56780, AT4G14230, AT1G28700, BPC2, MEE18, LCR1, DDB1B, AT3G50210, 3BETAHSD/D1, AT1G33950, AT3G07510,
AT5G24210, MEE55, ABCC2, AT5G41992, AT3G22850, AT4G25433, AT3G10430, AT3G63220, AT3G62510, AT1G56350, AT4G25170, AT5G36190, ARR15, PUT4, AT1G30240, GTR1, AT5G56400, CNGC19, AT5G03030, AT1G70650, AT5G52882, AT2G25560, AT1G53420, AT3G49020, AT4G02030,
AT1G72620, AT4G19200, AT4G11985, HSF A4A, CK1, MUM2, PP7, AT1G02420, AT4G10080, AT4G25790, AT4G19470, AT5G42840, AT2G01300, MCT1, AT3G19520, AT3G24870, TEX1, AT4G03590, SPPA, AT1G66020, AT1G11990, CYP87A2, AT4G32920, GSTT3, AT4G16563,
AT2G42835, AT3G56770, AT3G05932, AT5G25410, AT5G42410, AT2G15950, MEE25, E13L3, AT3G47840, RING1B, AT5G18037, AT1G48770, PR5, AT3G01940, AT1G33760, VIM1, AT2G37370, AT4G09012, LEA14, AT5G35510, SYTD, LCR57, AT5G51680, UGT73C1, AT4G26670,
AT4G20040, AT5G65925, OEP16-1, AARE, CDPMEK, RPS2, WIP3, AT1G48090, AT2G33510, AT2G40935, AT2G02490, SKdZeta, AT5G23180, TUA5, AT5G20060, AT4G26130, SP1L3, GIK, LCR69, AT3G22910, LpxB, EMB3010, AT2G25990, AT3G01316, AT5G08390,
AT2G19730, AT4G10480, AT3G03000, ALL1, AT5G11840, CYP89A6, RST1, AT1G32190, AT4G16146, AT4G22870, ZAP1, MTM2, AT1G04830, AT5G38270, XLG2, AT3G51250, AT2G19582, AT5G65240, AT1G56400, AT1G64420, AT1G54520, AT1G45242, CIPK4, AT3G26860, AT1G28240,
AT1G64820, AT4G20210, AT1G26130, AT5G51030, CEL2, AT3G20930, AT3G52710, BBX12, AT1G69825, AT3G28270, AT3G03400, JAL34, RHB1A, AT4G19180, AT1G30800, AT4G12405, KAI2, AT2G13895, AT3G28640, AT2G35387, AT5G65580, TPPC, AT3G19740, APS4, AT3G15570,
AT5G58787, AT1G14688, CHX16, NF-YA6, CSTF64, RGF4, AT1G02575, MAC3B, AT1G49150, AT3G08020, UBC12, PD1, AT5G53620, AO1, AT4G10210, AT4G15680, TAA1, AT2G04570, AT2G27200, bZIP75, CPK19, NRPD2B, MYB93, AT1G64380, LAG1,
CKX4, AT5G44065, TRM4, AT1G20690, AT2G26370, WAKL10, AT3G28310, CYP71B25, AT1G75180, EXT12, AT1G68552, AT4G17940, AT1G49840, AT4G30030, AT1G77880, PUM15, AT3G16020, AT5G19710, RBL3, AT5G26990, AT2G40980, AT1G04770, AT2G03110, GSTU1, AT4G20220,
AT1G31335, AT1G29520, AT2G24950, ERF13, AT5G63260, AT3G58580, NUP1, AT3G26910, ACT1, CLC-C, AT2G23093, RL6, PDE318, AT4G37685, AT4G01760, AT5G03870, AT3G44610, BPS3, DRP3B, AT2G04280, PLP3b, AT3G62360, AT2G02400, AT5G16380, AT4G28420,
NRPB7, RAD23C, AT3G15720, ABCG13, AT5G27730, eIF4E3, AT3G56130, AT5G17950, AT4G25250, TPS3, YUC4, AT5G12060, FRO1, CYP71B35, AT1G65270, AT3G06970, NST-K1

Regulon: RVE8 binding targets
Family: MYBrelated
Product: Homeodomain-like superfamily protein
GEO sample: GSM1925509
